Gene set: Myelomeningocele
Species: Homo sapiens
Database: Enrichr library Rare Diseases AutoRIF ARCHS4 Predictions
Set type: genes associated with a disease
Resource: https://amp.pharm.mssm.edu/geneshot/

Genes (200):
ABL1, ACIN1, ACTN4, AGT, AKT1, AKT1S1, ALDH4A1, AMBP, ANKRD52, AP3D1, APLP2, APOC4-APOC2, APOH, APP, ARFGAP1, ARHGAP35, ARHGEF11, ARHGEF17, ASGR2, ATN1, ATRN, ATXN2L, ATXN7L3, BAG6, BCAR1,
BOK, BTBD2, C4A, C4B, C8A, CARM1, CCAR2, CDC42BPB, CDC42EP1, CENPB, CEP170B, CERS2, CFB, CHERP, CHPF, CIC, CLPTM1, CLUH, CNOT12, COL18A1, CPB2, CTNNA1, CTNND1, DAB2IP, DAG1,
DVL3, DYNC1H1, EIF4G1, EPB41L2, EPHX1, ERF, EXOC7, F11, F2, FAM168B, FBXL19, FGA, FGB, FGL1, FKBP10, FSCN1, FTCD, GALNT2, GANAB, GCN1, GJB1, GLUD1, GNB1, GPR107, GRINA,
GTF3C1, H6PD, HCFC1, HDLBP, HNRNPUL1, HTT, HUWE1, INF2, INPPL1, INTS1, ITGB5, ITIH1, ITIH3, KDM5C, KHSRP, LAMB1, LAMB2, LAMC1, LAMP1, LASP1, LMNB2, LRP1, LRP5, LSS, LZTS2,
MAP4, MAT1A, MEGF8, MGAT4B, MINK1, MLEC, MLLT1, MOGS, MPRIP, MST1, MTSS2, MYO1C, NACC1, NCOR2, NDST1, NECTIN2, NELFB, NFE2L1, NID1, NOMO1, NOMO2, NOP9, NUCB1, ORM2, P4HB,
PAH, PBX2, PC, PCYT2, PDIA4, PHRF1, PLCB3, PLCG1, PLOD1, PLXNA1, PLXNB2, POFUT2, POR, PRKCSH, PROC, PRR12, PRRC2A, PRRC2B, PTBP1, PTK7, PTMS, PTPA, PTPN23, PXDC1, RAD23B,
RP11-958N24.1, RRBP1, RUSF1, SBF1, SCAF1, SDF4, SEC16A, SEC61A1, SELENON, SEMA4G, SEPTIN9, SERPIND1, SERPINF2, SERPINH1, SH3BP4, SH3PXD2A, SH3PXD2B, SKI, SLC12A4, SLC38A3, SLC39A14, SLC39A7, SLC4A2, SMG5, SNX33,
SPTAN1, SPTBN1, SRCAP, SREBF2, STRN4, SUPT6H, SURF4, TAOK2, TBC1D9B, TJP2, TM9SF4, TMEM63B, TRAF7, TRIM28, TTYH3, U2AF2, UBFD1, UBR4, UPF1, USP5, VAV2, VTN, ZC3H7B, ZDHHC5, ZSWIM8
